# S-methyl-5-thioribose-1-phosphate isomerase activity

Organism: Danio rerio
Source: Gene Ontology annotations
Aspect: molecular function
Evidence codes: IBA biological aspect of ancestor; IEA electronic annotation

Catalysis of the reaction: S-methyl-5-thio-alpha-D-ribose 1-phosphate = S-methyl-5-thio-D-ribulose 1-phosphate.

Genes annotated directly (1):
- mri1 (methylthioribose-1-phosphate isomerase 1): enables, IEA; IBA

Identifier: GO:0046523
Synonyms: 5-methylthioribose-1-phosphate isomerase activity
Parent terms: is a intramolecular oxidoreductase activity, interconverting aldoses and ketoses
